# negative regulation of apoptotic process

Organism: Danio rerio
Source: ZFIN single-gene phenotypes, by affected structure or process
Aspect: biological process

Any process that stops, prevents, or reduces the frequency, rate or extent of cell death by apoptotic process.

Genes whose perturbation gives this phenotype (1):
- ssrp1a (structure specific recognition protein 1a): (disrupted) ssrp1a<s819/s819> ZDB-PUB-130408-7

Further genes annotated to more specific terms (1):
cerkl

Identifier: GO:0043066
Synonyms: anti-apoptosis; down regulation of apoptosis; down-regulation of apoptosis; downregulation of apoptosis
Parent terms: is a regulation of apoptotic process; is a negative regulation of programmed cell death
Regulates: negatively regulates apoptotic process
Child terms with annotated genes: negative regulation of apoptotic signaling pathway (1)
